Organism: Homo sapiens
Source: Harmonizome dataset NURSA Protein-Protein Interactions
Set type: interacting protein
Association: protein-protein associations by co-occurrence of proteins in complexes recovered using IP-MS
Measurement: protein complex by immuno-precipitation followed by mass spectrometry

Genes (4):
- BECN1 (beclin 1)
- PIK3R4 (phosphoinositide-3-kinase regulatory subunit 4)
- UVRAG (UV radiation resistance associated)
- PIK3C3 (phosphatidylinositol 3-kinase catalytic subunit type 3)

Gene set: KIAA0226
KIAA0226. The protein encoded by this gene is a negative regulator of autophagy and endocytic trafficking and controls endosome maturation. This protein contains two conserved domains, an N-terminal RUN domain and a C-terminal DUF4206 domain. The RUN domain is involved in Ras-like GTPase signaling, and the DUF4206 domain contains a diacylglycerol (DAG) binding-like motif. Mutation in this gene results in deletion of the DAG binding-like motif and causes a recessive ataxia. Alternatively spliced transcript variants encoding distinct isoforms have been found for this gene. [provided by RefSeq, Apr 2014] (NCBI Entrez Gene Database, 9711)
Link: http://www.ncbi.nlm.nih.gov/gene/9711
